thyroid hormone metabolism, abnormal, 3
Homo sapiens, GenCC gene-disease validity submissions

Identifier: MONDO:0859354

Genes (1):
- TRU-TCA1-1 (tRNA-SeC (anticodon TCA) 1-1): moderate (autosomal recessive, PanelApp Australia) PMID:26854926 PMID:34956927
